PMC7924267-media-20.xlsx-up 3-Feature
Homo sapiens, Enrichr library Rummagene signatures

Study: PMC7924267
Set type: gene sets mined from supplementary tables of open-access papers
Resource: https://rummagene.com/

Labelled up (794):
ARID1B, LTB, KYNU, TPK1, SLC6A16, MAML2, ACTR2, GRAP, CDK13, ETS1, PLEKHA2, PLEKHG1, ST3GAL5, TBC1D22A, NAMPT, SLC25A29, PARP14, KCNN4, ELK4, TRIM38, GNAQ, SPG11, TC2N, HLA-DRB3, XPO6,
SELL, SHOC1, SORL1, HLA-DMB, GFOD1, ZDHHC14, TNFRSF10D, TTC39C, RHOH, INPP4B, MTM1, RNF216, AHNAK, CCDC91, TRAK1, LGALS9, HLA-DQB1, CHD6, ZC3HAV1, PPP3CA, FIG4, PARP8, SRPK2, TUT4, CD37,
TBL1Y, CD82, ELF1, SNX9, SARAF, SBF2, CR2, MOB3B, NIBAN3, ZMAT1, CCSER1, MACROD2, CCDC50, SPOPL, STRBP, ITGAX, CCR6, CXCR5, ACSL1, SYPL1, TMEM156, RPS6KA3, COTL1, CIITA, SP100,
CD52, SSH2, SNX10, NIPBL, GINM1, PCDH9, TFEC, GRAMD1B, TMEM163, SEPTIN6, RALGPS2, STIM2, HLA-DRA, ARAP2, IKZF1, SLC38A1, FCMR, AFF3, VCL, UTRN, GPR183, IFT57, PLEKHA1, ANK3, ZCCHC7,
MYO15B, MYLIP, CR1, RASSF2, CEMIP2, KLHL24, TPTEP2-CSNK1E, BMERB1, AFF4, ADNP, RICTOR, CCDC6, RAB8B, TBC1D9, PEAK1, TAB2, RPS6KA2, PTPRO, SETD2, DUSP18, LBH, STAT5B, ALOX5, SLC15A4, UBAC2,
SESTD1, PRKCH, SDCBP, CNR2, PPM1K, ST6GALNAC3, SERHL, DGKG, CSNK1G2, DTX1, ZBTB20, AKNA, TENT5A, SUMF1, NLRC3, MECP2, NIN, FADS3, SNX13, SHISA8, PRDM4, CYTH1, CHPT1, TENM4, SLC66A2,
SIPA1L3, MAP3K5, LILRA1, MX2, AKAP13, RNF130, PRKX, CD79B, LPIN2, HMOX1, SPATA6, SERINC5, PSIP1, MTPN, PHACTR2, PTPRC, BANK1, FCGR2C, LRRFIP1, DDX60, LRRK2, NR3C1, UBE2E2, CD200, IL7R,
PARP9, ZNFX1, FGD3, CD53, RIMKLB, ANTXR2, VAV2, RUNX1, TXNIP, SLC25A13, DUS2, SNED1, ZNF318, USP24, KCNH8, TTC9, IMMP2L, PRKCE, KAT6A, SMAP2, KLF6, LGALS9C, GSAP, ZNF831, WDFY4,
GNB5, KLHL2, EEIG1, STK38, HIP1R, GRK3, CD200R1, NIPAL2, CD200R1L, MBP, PRKN, BTG1, FLNB, GBP2, TNRC6C, MARCHF1, FCGR2B, FMNL3, MS4A1, MS4A14, PIK3AP1, PTBP3, CPQ, GALNTL6, BACH2,
CLYBL, TRAF3IP3, REL, SGCE, SMC6, FCRL3, MTSS1, RESF1, PAN3, PSEN1, MTURN, PEBP4, DENND4A, BTBD10, SP140, ZFP36L2, RABEP1, RERE, DAPP1, ADGRE5, TMOD2, CYRIB, CTSS, AMZ1, NR3C2,
ABI1, RRAS2, PRKCB, FCRLA, POU2F2, JAZF1, CCND3, CREBRF, SLC4A7, TMEM71, TBC1D5, IFI44L, GDPD5, ALOX5AP, SLC25A26, PLAC8, SLC25A24, ARRDC2, BCL2, CLIP2, DEK, CAST, SGPP1, MCUB, GABBR1,
KIF5C, LRCH1, LYN, RETREG1, PYHIN1, ERICH1, EML4, XAF1, PAX5, MEF2A, TET3, USP6NL, FBXL17, ITSN2, CLEC2D, PHF14, ZC3H6, CRYBG1, SAP25, ITPR1, BCL11A, HIF1A, EVA1C, HDAC9, PIP4K2A,
MPP7, LYSMD2, JADE3, STAT6, SWAP70, SETX, DNMBP, CYRIA, ST3GAL1, RNF44, SMCHD1, SDK2, SPOCK2, AIM2, SCRN1, SAMD4A, CDK19, PREX1, AMFR, CD40, IRF8, RIPOR1, MOB1B, BRAF, TTN,
GCNT2, DGKA, SLC9A7, PTGR3, ADD3, PTPN12, SLC2A3, SPIB, CD47, SYK, MGAT5, CTNNB1, CAMK1D, PACS1, ARHGAP6, PDE7A, ATF7IP, RHBDF2, L3MBTL3, ABCC4, GCNT1, TMEM131, ZFP14, MAP4K4, EPSTI1,
BCL11B, ARHGAP25, HSD17B11, FGR, SERHL2, UST, PLEKHO1, LGALS9B, IQSEC1, ARB2A, MPEG1, ARHGAP24, SFT2D2, ADARB1, ADGRE2, ARHGAP15, RFX3, TMED8, BACE2, ARID5B, PARP11, JADE2, HLA-DRB1, NCKAP1L, PCED1B,
CD86, UGT8, CTSZ, DOP1B, APLP2, TAF7, CD55, SREBF2, SMARCA2, GATM, CD96, ARID4A, SP110, CNTRL, CEPT1, PSD3, CD19, NEK6, CNKSR2, KMT2E, GLIPR1, ELOVL5, EVL, PRKAG2, SPTLC2,
TMC8, MSN, SIPA1L1, HIVEP3, CHD7, STAG2, CSNK1E, NOL4L, PHF20, NUB1, PRAG1, MBNL1, AEBP2, ITPKB, NAAA, SESN3, RUNX3, SH3BGRL, FOXP1, CRIM1, CAMK2G, ADK, PIK3CD, PDE4D, PKIG,
SH3BP5, NCK2, MAP4K2, SESN1, TGFBR1, SHISAL2A, METTL21A, ZBTB18, LAT2, PPP1R12A, UVRAG, MAP3K1, NUP88, RYK, PHTF2, FCRL1, MAPRE2, EFR3A, B4GALT1, SIMC1, SNX2, PLXDC2, SSBP2, ZBTB37, GNA12,
HEATR5B, BABAM2, MCOLN2, LYST, APBB1IP, SLC25A38, PHLPP1, TRPS1, LDLRAD4, ATP2B1, ADAM28, MCTP1, PCM1, ANKRD44, FYN, STIM1, FCGR2A, ELF2, IKZF3, SLC38A11, SMIM14, MSRA, BBX, DIP2B, RAB11FIP4,
LILRA2, TMEM273, CD74, CHL1, ZBTB10, ZNF516, ARHGEF1, FGD2, CAMK2D, USP25, ARHGAP17, L1TD1, RASSF3, HLA-DRB4, RUBCNL, INPP5F, FAM169A, MYO9A, PARVG, MYCBP2, ZNF846, FAM20B, MAPK1, IL4R, CHD1,
TAGLN, PELI2, DOCK11, TTC13, OFD1, SLC2A14, ANKRD13A, AMN1, PLEK, RIPOR2, JAK1, ZNF821, ANAPC16, KIF13A, ATP8B1, TBC1D10C, TSPAN33, MICAL3, CSNK1G3, IL16, ABLIM1, TCP11L2, CHD3, EIF4G3, ZHX2,
PIK3CA, BMPR2, NOTCH2, BPTF, MX1, TNFRSF1B, CELF2, TRAF5, P2RY14, GNG7, LPP, EMB, TFEB, EZR, CDC42SE1, WASHC4, LILRA4, PIK3C2B, HLA-DQA2, CXCR4, KHDRBS2, SEPTIN7, SCIMP, SNX8, SLC39A10,
KLF2, SIDT2, ZNF880, RCSD1, LY9, OSBPL8, LIPA, LILRA6, SCML4, TLR1, TMEM131L, SH3BP2, ITGB2, MGAT4A, EEA1, CDC40, GSN, ZEB2, STK10, TSHZ1, ARHGAP31, TGFBR2, RASA3, GPBP1, ZBTB44,
JAM3, LAPTM5, CD84, CCSER2, STK24, NR4A1, FRY, PRDM2, CBLB, QSOX2, RAB11FIP1, DGKD, DMXL1, TNFAIP8, WDR37, SLC49A4, MORC3, KATNAL1, LMBRD1, PIK3IP1, RIN3, PATJ, PTPRK, DRAM2, TANK,
ABHD6, CCR7, DTNBP1, CDC14A, NLRC5, CNOT6L, REPS2, IL7, MDM4, NETO1, ABCG1, MYO1E, FNBP1, EBF1, SH3KBP1, SH2B3, GGA2, KLHL36, AGPAT5, RAB31, SKAP2, ZC3H12D, STX7, LILRB1, KDM2B,
PCGF5, HLA-DQB2, PARP12, CNST, TMEM243, TBL1X, PDE8A, ABR, CYB561A3, STXBP5, SMAD3, FCRL2, FCRL5, PPP1R16B, PSTPIP1, SP140L, JMJD1C, PDE7B, ATAD2B, ABCA1, BMP2K, GNG2, RASGRP2, RGS7, VGLL4,
KCNJ3, ALPK1, CCDC141, ZDHHC21, L3MBTL4, TSC22D3, DOCK10, STK17B, DIAPH2, PRKY, AKT3, PRKACB, CD69, PTK2, TNFRSF10A, GAS7, FRMD4A, GRAP2, GRAPL, TANC2, ZCCHC2, HCK, HLA-DQA1, KCNQ1, RAB14,
RNF145, PRRC2B, CLEC16A, PDK3, EPM2A, ADD2, KLHL29, OGA, HERC3, LILRB5, RBL2, SEMA7A, AUTS2, C2CD5, KMO, UACA, SLC46A3, TNFRSF13C, KDM4C, WIPF1, AMPD3, MYO9B, FAM117B, INPP5D, KDM7A,
SLC14A1, ZBTB1, TNRC6B, PBX3, CMIP, MYH9, LY86, RNASEH2B, GBP1, KIF16B, COL19A1, IL13RA1, CR1L, RNF13, ZFP90, TNFRSF10C, ZFHX3, INPP5A, ECHDC2, TRIO, SAT1, ANK2, DENND5A, ARID4B, ABCB4,
LYPLAL1, STAP1, PIKFYVE, MAML3, CNR1, PAWR, BLK, BLTP1, HVCN1, IGF1R, TNFRSF10B, ARAP1, GLB1, TUBA1A, TCTN1, SERPINB9, BIRC3, ROR1, MNDA, CLNK, LILRA3, HLA-DRB5, ITM2B, CD83, IER5,
RNF144B, DENND11, OSBPL10, PLEKHF2, PDCD4, CD80, GPM6A, DBNL, KLF7, SIPA1, EXT2, BOD1L1, YPEL2, GBP3, CD44, CD72, HSPA12A, ZFP36L1, BTLA, PDE3B, MARF1, MANBA, WDFY2, FYB1, SLC44A2,
SERPINB6, RAPGEF1, CARD11, CYFIP2, RABEP2, SERINC1, ZBTB16, FDFT1, LCP1, BTBD9, LPGAT1, PTPN6, PXK, NFATC1, DPEP2, CLNS1A, VAV3, LILRB2, CD22
